Organism: Drosophila melanogaster
Source: Gene Ontology annotations
Aspect: biological process
Evidence codes: IBA biological aspect of ancestor

Genes annotated directly: involved in, IBA (4):
- ND-20 (NADH dehydrogenase (ubiquinone) 20 kDa subunit)
- mt:ND5 (mitochondrial NADH-ubiquinone oxidoreductase chain 5)
- mt:ND4 (mitochondrial NADH-ubiquinone oxidoreductase chain 4)
- ND-20L (NADH dehydrogenase (ubiquinone) 20 kDa subunit-like)

GO term: electron transport coupled proton transport
The transport of protons against an electrochemical gradient, using energy from electron transport.
Identifier: GO:0015990
Parent terms: is a energy coupled proton transmembrane transport, against electrochemical gradient
